Set: Enteropathy-associated T-cell lymphoma
Species: Homo sapiens
Database: Enrichr library Rare Diseases AutoRIF ARCHS4 Predictions
Set type: genes associated with a disease
Resource: https://amp.pharm.mssm.edu/geneshot/

Genes (200):
ABCA7, ADAM8, ADCY7, ADGRE5, AKNA, ALOX5, AOAH, AP5B1, APBB1IP, APOBR, ARAP1, ARHGAP25, ARHGAP27, ARHGAP30, ARHGAP4, ARHGAP45, ARHGAP9, ARHGEF1, ARHGEF2, ARRB2, ATP2A3, BCL3, CARD11, CARMIL2, CCDC88B,
CD37, CD4, CD48, CD53, CDC42SE1, CORO1A, CORO7, COTL1, CRTC2, CSF2RB, CSK, CTSS, CYBA, CYBC1, CYTH1, CYTH4, DENND1C, DENND4B, DOCK2, DOCK8, DOK3, EFHD2, EHBP1L1, EHD1, ELF4,
ELL, EML3, EVI2B, FBRS, FERMT3, FGD3, FGR, FMNL1, FNBP1, GAK, GBP2, GMIP, GNAI2, GPSM3, GRK2, GRK6, HCK, HCLS1, HLA-A, HLA-B, HLA-C, HLA-E, ICAM3, IKZF1, IL10RA,
IL16, IL17RA, IL4R, IRF1, IRF5, IRF7, ITGAL, ITGAX, JAK3, KLF13, LAPTM5, LCP1, LCP2, LGALS9, LILRB1, LILRB2, LILRB3, LIMD2, LITAF, LRCH4, LRRC25, LSP1, LYN, MAN2B1, MAPKAPK2,
MGAT1, MLLT6, MOB3A, MPEG1, MX2, MYD88, MYO1F, MYO1G, MYO9B, NADK, NBEAL2, NCF1, NCF1B, NCF1C, NCF2, NCF4, NCKAP1L, NFKB1, NFKB2, NLRC5, NOD2, OAS2, OGFR, OSCAR, PARP10,
PARVG, PIK3AP1, PIK3CD, PIK3R5, PILRA, PLCB2, PLEKHO1, PLEKHO2, PPM1M, PPP1R18, PPP6R1, PRKCD, PSD4, PSTPIP1, PTK2B, PTPN6, PTPRC, RAC2, RAPGEF1, RASAL3, RASGRP2, RASSF5, RELB, RELT, RHOG,
RIN3, RNF166, RNF19B, RPS6KA1, RUNX3, SASH3, SBNO2, SECTM1, SELPLG, SH3BP1, SHKBP1, SIGLEC9, SIPA1, SLC15A3, SMAP2, SPI1, STAT5A, STAT5B, STAT6, STK40, STX11, STXBP2, SUN2, TAP1, TBC1D10C,
TCIRG1, TEP1, TFEB, TGFB1, THEMIS2, TLR2, TLR8, TMC6, TMC8, TNFRSF14, TNFRSF1B, TNIP1, TRAF1, TRAPPC14, TRIM25, TYK2, TYMP, UBALD2, UNC13D, UNC93B1, VASP, VAV1, VSIR, WAS, WIPF1
